# thyroxine 5-deiodinase activity

Organism: Canis lupus familiaris
Source: Gene Ontology annotations
Aspect: molecular function
Evidence codes: IEA electronic annotation; ISS sequence or structural similarity

Catalysis of the reaction: 3,3',5'-triiodo-L-thyronine + iodide + acceptor + H+ = L-thyroxine + acceptor-H2.

Genes annotated directly (1):
- DIO1 (iodothyronine deiodinase 1): enables, IEA; ISS

Identifier: GO:0033798
Synonyms: inner ring-deiodinating pathway
Parent terms: is a oxidoreductase activity, acting on X-H and Y-H to form an X-Y bond
